basement membrane
Homo sapiens, Harmonizome dataset GO Cellular Component Annotations 2023

A thin layer of dense material found in various animal tissues interposed between the cells and the adjacent connective tissue. It consists of the basal lamina plus an associated layer of reticulin fibers. (Gene Ontology, GO_0005604)

Link: http://amigo.geneontology.org/amigo/term/GO:0005604
Set type: cellular component
Association: gene-cellular component associations from curated gene annotations
Measurement: association by literature curation

Genes (47):
- COLQ (collagen like tail subunit of asymmetric acetylcholinesterase)
- P3H2 (prolyl 3-hydroxylase 2)
- COL4A1 (collagen type IV alpha 1 chain)
- LAMA4 (laminin subunit alpha 4)
- ACHE (acetylcholinesterase (Yt blood group))
- TINAG (tubulointerstitial nephritis antigen)
- THBS4 (thrombospondin 4)
- ERBIN (erbb2 interacting protein)
- CD151 (CD151 molecule (Raph blood group))
- NID2 (nidogen 2)
- LAMA2 (laminin subunit alpha 2)
- NID1 (nidogen 1)
- COL4A4 (collagen type IV alpha 4 chain)
- HSPG2 (heparan sulfate proteoglycan 2)
- COL4A6 (collagen type IV alpha 6 chain)
- FREM3 (FRAS1 related extracellular matrix 3)
- COL8A2 (collagen type VIII alpha 2 chain)
- DAG1 (dystroglycan 1)
- ANG (angiogenin)
- LAMA3 (laminin subunit alpha 3)
- PXDN (peroxidasin)
- DST (dystonin)
- APLP1 (amyloid beta precursor like protein 1)
- HMCN1 (hemicentin 1)
- CCDC80 (coiled-coil domain containing 80)
- TNC (tenascin C)
- AGRN (agrin)
- FRAS1 (Fraser extracellular matrix complex subunit 1)
- COL15A1 (collagen type XV alpha 1 chain)
- COL4A2 (collagen type IV alpha 2 chain)
- AMTN (amelotin)
- COL4A5 (collagen type IV alpha 5 chain)
- EFEMP2 (EGF-like fibulin extracellular matrix protein 2)
- LAMA1 (laminin subunit alpha 1)
- LAMA5 (laminin subunit alpha 5)
- COL4A3 (collagen type IV alpha 3 chain)
- LAMC1 (laminin subunit gamma 1)
- SMOC1 (SPARC related modular calcium binding 1)
- CASK (calcium/calmodulin dependent serine protein kinase)
- LAMB2 (laminin subunit beta 2)
- SMOC2 (SPARC related modular calcium binding 2)
- COL23A1 (collagen type XXIII alpha 1 chain)
- LAMB1 (laminin subunit beta 1)
- FBN1 (fibrillin 1)
- USH2A (usherin)
- VWA2 (von Willebrand factor A domain containing 2)
- LOXL2 (lysyl oxidase like 2)
